# nucleotide-activated protein kinase complex

Organism: Danio rerio
Source: Gene Ontology annotations
Aspect: cellular component
Evidence codes: IBA biological aspect of ancestor

A protein complex that possesses nucleotide-dependent protein kinase activity. The nucleotide can be AMP (in S. pombe and human) or ADP (in S. cerevisiae).

Genes annotated directly: part of, IBA (6):
- prkag2a (protein kinase, AMP-activated, gamma 2 non-catalytic subunit a)
- prkag3b (protein kinase, AMP-activated, gamma 3b non-catalytic subunit)
- prkag2b (protein kinase, AMP-activated, gamma 2 non-catalytic subunit b)
- prkaa2 (protein kinase, AMP-activated, alpha 2 catalytic subunit)
- prkaa1 (protein kinase, AMP-activated, alpha 1 catalytic subunit)
- si:ch211-250g4.3 (si:ch211-250g4.3)

Identifier: GO:0031588
Parent terms: is a intracellular protein-containing complex; is a protein kinase complex
